Organism: Danio rerio
Source: Alliance of Genome Resources disease annotations
Evidence codes: IEA electronic annotation

Associated genes (1):
- glra1 (glycine receptor, alpha 1): implicated via orthology, IEA based on GLRA1 (Hsa), Glra1 (Mmu)

Disease: hyperekplexia 1
A hyperekplexia that has material basis in heterozygous, homozygous, or compound heterozygous mutation in the GLRA1 gene on chromosome 5q32.
Identifier: DOID:0060696
Synonyms: GLRA1-related condition; hereditary hyperekplexia 1; HKPX1
Parent terms: is a autosomal dominant disease; is a autosomal recessive disease; is a hyperekplexia
